Organism: Pseudomonas aeruginosa PAO1
Source: Gene Ontology annotations
Aspect: molecular function
Evidence codes: IDA direct assay; IEA electronic annotation

Genes annotated directly (2):
- PA2217 (aldehyde dehydrogenase): enables, IEA
- PA1253 (semialdehyde dehydrogenase): enables, IDA PMID:22833679; IEA

GO term: 2,5-dioxovalerate dehydrogenase (NADP+) activity
Catalysis of the reaction: 2,5-dioxopentanoate + NADP+ + H2O = 2-oxoglutarate + NADPH + H+.
Identifier: GO:0047533
Parent terms: is a aldehyde dehydrogenase (NADP+) activity
